# CCUUGGC

Organism: Gallus gallus
Source: miEAA, miRBase Seed family mature

microRNAs (1):
- gga-miR-212-5p
